Organism: Homo sapiens
Source: Harmonizome dataset TargetScan Predicted Conserved microRNA Targets
Set type: microRNA
Association: target gene-microRNA associations predicted using conserved miRNA seed sequences
Measurement: association by computational motif search

Genes (423):
PRKD3, ZNF664, PARVA, IGFBP2, FBXO2, PRDM4, SELENOW, TMEM183A, ORMDL1, ZBTB16, SIKE1, LENG9, NRXN1, RETREG1, FAF2, ARHGEF26, CADPS2, FOXN1, SMPD3, MBD5, TOR1A, MOAP1, ZNF81, THUMPD1, PYGB,
SCO1, NOCT, SLC39A7, LINC03122, DNAJC3, ADPGK, CBL, RAB15, INSR, PHF23, LMOD1, HNRNPA2B1, DDX6, SLC35E3, CHD1, NAA50, FKTN, UPF3B, ABLIM3, SYT2, ASIC1, UROS, CDK14, RBM20, TPCN1,
RETREG3, DMRTB1, LAX1, APPL2, BICD2, KIF27, APH1A, CUL5, NCOR2, UST, LY6E, PIK3R6, ZNF285, HRAS, CRACDL, ALOXE3, PTCD3, KLC4, SH3BP1, ADGRF5, POFUT3, AHCYL2, IP6K1, FAM3D, CA12,
LARP4, PIP4P1, TAB2, HM13, FAT2, FAM43B, TRARG1, SCNM1, PAPPA, CSNK2A1, NOL9, N4BP2, ENAH, TNFAIP8L2-SCNM1, NFE2L1, CDAN1, LAD1, GOLGA2, FAM221B, NEMP1, RHO, TRIM39, HIPK2, DEPDC1, SIDT2,
ASTN2, DNAJB2, ZFP91, STC2, HNRNPUL1, DCAF8, CDC42, ARHGAP4, DCAF1, ZC3H10, CCL5, TLNRD1, LRRC38, RAB5B, POGLUT3, MXD4, MID1, VASP, ASAP3, CYB5R5, CAPN6, ADCY2, MYO5A, PLD1, CTNND2,
DKK3, UBE2I, BCL2L2, RPUSD4, SCRN1, RBFOX2, VEGFA, POU2F1, UBE4A, HOXC9, PPP1R12C, ID3, UNC13A, KDR, GINS1, RAB3B, FOXN3, ATG13, PLXNB1, GET4, SORCS3, ENSA, MAFB, TMEM107, SEPTIN9,
SEMA6D, PLPP3, IBSP, ADAM12, EAF1, CEP350, CASQ1, DCDC2, MEF2D, C22orf46P, AGPAT4, IL2RA, C19orf81, TGFA, GABBR1, PIK3R2, TENT5C, TVP23C, ZIC3, EEA1, IGFBP5, CAPRIN1, LOC100130705, ZBTB7B, DACH1,
BAZ1B, SLC43A2, MARCHF3, ZNF618, FAM219A, RNF157, GATA2, DOK4, SSPN, CNGB1, LMLN, SCN4A, TRERF1, PGAP3, PEX19, MAZ, FBXO11, IGSF3, B3GNT9, SIRPA, CEBPG, PAK2, MAN2A2, TBC1D20, GALNT16,
ACSL1, CREB5, LYPD5, SDK1, USP14, SRGAP2, MORC4, FIGNL2, PI4KB, FURIN, LMOD3, MAP3K9, MAPK1IP1L, PITHD1, BDH2, PPP4R3A, CHST11, PDK4, MYBBP1A, PCDH11Y, VANGL1, FAM53C, SLC12A2, UNC119, NGB,
PCNX1, PHF21A, SRD5A2, ITIH3, CASZ1, BRSK1, LIMD2, DDIT4, ZDHHC2, SNX1, PEA15, BRCA1, EPOP, ARHGEF17, LRRTM4, GORASP1, TFE3, DUSP5, ADAMTSL1, FAM222A, ZFP36L1, TIMM22, SLC24A4, SLITRK3, IFFO2,
SREK1IP1, MDGA1, ETS1, DESI1, BRPF3, NPAS4, NALF1, NRXN2, SYT9, FMO2, ARL10, AGO1, RAP2B, CAP1, PIK3C2B, FRMPD4, ELK1, SFMBT1, SUPT16H, SMLR1, TBX1, POU6F1, BCL2L1, HOXB6, CRTAP,
ICA1L, MARK2, LRFN1, SMIM12, APPL1, LRP1, UBTF, HTR2C, NCDN, MTMR9, TMEM86A, ITGB3, MEIS1, GOSR2, ACSS1, PNPO, NTN1, FREM2, KPNA4, PABIR1, SPEF1, TNRC6B, BMPR2, SERBP1, RUNX1T1,
PTGFRN, C2CD2L, AEBP2, APLN, TTLL4, PXMP4, AP2S1, CELF3, STAT5B, GPX4, ANK1, EFNB1, KCNA6, GREM2, TELO2, ATF7, SHF, MRAS, SMAD5, PDCL, DCUN1D5, NXF1, CPSF7, PPP2R1A, CCDC120,
N4BP3, ATRN, QKI, CALN1, BTBD9, CNBP, PPM1A, ARHGAP26, COL4A4, FBXO10, CYTH1, ACVR2B, CPLX2, KLHL30, RASAL2, CTDSP2, ZNF783, RAB11FIP4, AAK1, CUX1, SPRY3, FAIM2, SPATS2L, HMGA1, SLC30A7,
SETD7, WIPF3, NUCKS1, PDK3, ILDR2, CNNM3, HOOK3, CDIP1, ZNF148, BARHL1, GABRB2, NACC2, RIMS4, TRAF3, VPS53, SYNGR3, SOCS7, KCNH1, GINS4, DCC, NKD1, MLEC, MIDEAS, N4BP1, ABI2,
ATOH8, CPEB3, GPR26, HEG1, FBRSL1, SHISAL1, HNRNPA3, SRSF1, SPRY4, DCTN5, BMF, PAIP2B, DCX, RASSF2, CDH5, HIF1AN, RBMS2, PTPRT, TMEM106B, SNX27, ZFTA, ITPRIPL2, LARP1, PTGIS, LRRC55,
RNF222, TSHZ2, TMTC1, FMNL3, ADCYAP1R1, SH3TC2, BRWD3, ADCY1, CNOT6L, RIMS3, TET3, KSR2, STN1, PANK1, TMEM120B, MTMR3, ANTXR2, MTR, PLEKHM3, NFASC, CYB561D1, KIF21B, NFIA

Set: hsa-miR-3667-3p
Link: http://www.targetscan.org/cgi-bin/targetscan/vert_70/targetscan.cgi?mirg=hsa-miR-3667-3p
